GO term: negative regulation of neuron projection development
Species: Gallus gallus
Database: Gene Ontology annotations
Description: Any process that decreases the rate, frequency or extent of neuron projection development. Neuron projection development is the process whose specific outcome is the progression of a neuron projection over time, from its formation to the mature structure. A neuron projection is any process extending from a neural cell, such as axons or dendrites (collectively called neurites).
Identifier: GO:0010977
Parent terms: is a regulation of neuron projection development; is a negative regulation of cell projection organization
Regulates: negatively regulates neuron projection development
Child terms with annotated genes: negative regulation of axonogenesis (9); negative regulation of dendritic spine morphogenesis (1); negative regulation of neuron projection regeneration (5); negative regulation of axon guidance (2); negative regulation of dendrite development (2)
Aspect: biological process
Evidence codes: IDA direct assay; IEA electronic annotation; IMP mutant phenotype

Genes annotated directly (2):
- AGRN (agrin): involved in, IDA (occurs in axon; occurs in retina) PMID:9184982
- FST (follistatin): involved in, IMP (occurs in inner plexiform layer of retina) PMID:16872597

Genes annotated directly: involved in, IEA (17):
BAG5, CIB1, DRAXIN, EPHA4, GAK, GFI1, ITM2C, KANK1, MYLIP, NEU4, PTPRS, RAB7L1, SLIT2, SPOCK1, STMN2, TSKU, ZNF365

Further genes annotated to more specific terms (14):
LRP4 NELL2 MAP2 SEMA3G ULK2 DIP2B NGEF THY1 INPP5F ULK1 KIAA0319 EPHA7 BCL11A FIGNL2
